Junctional Epidermolysis Bullosa 3A, Intermediate
Homo sapiens, Rat Genome Database disease ontology annotations

Identifier: DOID:9001267
Synonyms: intermediate junctional epidermolysis bullosa 3A; JEB3A; Junctional Epidermolysis Bullosa 3A, Generalized Intermediate; Junctional Epidermolysis Bullosa 3A, Non-Herlitz Type
Parent terms: is a junctional epidermolysis bullosa non-Herlitz type
Evidence codes: IAGP association of genotype and phenotype

Genes annotated directly (1):
- LAMC2 (laminin subunit gamma 2): IAGP from ClinVar; IAGP from OMIM; IAGP from ClinVar PMID:11564184; 3 more
